# regulation of mitotic spindle assembly

Organism: Dictyostelium discoideum
Source: Gene Ontology annotations
Aspect: biological process
Evidence codes: IBA biological aspect of ancestor

Any process that modulates the frequency, rate or extent of mitotic spindle assembly.

Genes annotated directly (2):
- nat9 (N-acetyltransferase 9): involved in, IBA
- DDB_G0278255 (regulator of chromosome condensation domain-containing protein): involved in, IBA

Identifier: GO:1901673
Synonyms: regulation of spindle assembly involved in mitosis
Parent terms: is a regulation of mitotic spindle organization; is a regulation of spindle assembly
Regulates: regulates mitotic spindle assembly
